GO term: regulation of endocannabinoid signaling pathway
Species: Bos taurus
Database: Gene Ontology annotations
Description: Any process that modulates the frequency, rate or extent of endocannabinoid signaling pathway.
Identifier: GO:2000124
Synonyms: regulation of endocannabinoid signalling pathway
Parent terms: is a regulation of G protein-coupled receptor signaling pathway
Regulates: regulates endocannabinoid signaling pathway
Aspect: biological process
Evidence codes: IEA electronic annotation

Genes annotated directly (1):
- CAMK2A (calcium/calmodulin dependent protein kinase II alpha): involved in, IEA
